Regulator: mmu-miR-361-5p
Species: Mus musculus
Database: RegNetwork

Targets (311):
4921539E11Rik, 4930550C14Rik, Aak1, Abracl, Actg1, Acyp2, Adamts18, Adcy2, Add3, Aebp2, Agbl5, Agps, Aif1, Als2cl, Amer1, Amer2, Apc, Aplf, Aplp2, Arap1, Arhgef12, Arl15, Atat1, Atg2b, Atl3,
Atp11a, Atpaf1, Atxn2, B3galt5, B4galt3, Bcas1, Bckdk, Bcorl1, Bdnf, Bicc1, Blmh, Bltp3b, Btf3, C87436, Cabs1, Cacna1a, Calcrl, Calm3, Camk2d, Ccdc178, Ccdc68, Ccdc91, Cdyl2, Celf2, Chl1,
Ciao2a, Cib4, Cimap1c, Cnih4, Cpox, Cpsf7, Cry1, Ctnnd2, Cyp4a31, Dag1, Dclk3, Dctn6, Ddias, Ddx3x, Depdc1b, Dipk2a, Dnajb11, Dnmt3a, Dpp10, Eddm3b, Eea1, Eif4a2, Eif4ebp2, Eml5, Ern1,
Etv3, Exd2, Exo5, Exosc5, Fam78b, Fbxo33, Ferry3, Fgf7, Foxm1, Gabbr2, Gabpa, Gabra6, Gbe1, Gid4, Glipr1l2, Gm1322, Gmfb, Golga4, Gpc5, Gphn, Gucy1b1, Gvin-ps6, Hdac9, Hells, Hmga2,
Hsd3b5, Igbp1, Il10, Ino80d, Ints13, Ipo9, Isx, Jade1, Katnip, Kcna1, Kcnh5, Khdc4, Klf9, Kpnb1, Lad1, Larp4b, Lcorl, Lgr4, Lilra6, Limch1, Lingo2, Ltap1, M1ap, Maf1, Magee1,
Map2, Mast4, Mecp2, Med13l, Meox2, Mex3a, Mex3c, Mier1, Mrpl51, Ms4a2, Mtmr4, Mtrr, Muc1, Mxi1, Mycbp, Myot, Myt1l, Nadk2, Naip1, Nck2, Ncoa1, Nedd9, Nfat5, Nfia, Nipsnap1,
Nlrp4b, Nlrp4f, Nr2f1, Nrp1, Nup153, Nup37, Nup62cl, Osbpl6, Panx2, Parp11, Parp2, Pate6, Patz1, Pbx1, Pcdh11x, Pclo, Pdcd4, Pde4b, Pdzd2, Pex5, Pex7, Pgbd1, Pgr, Phf20, Phlda1,
Pias1, Pias2, Pik3r1, Pitpnc1, Plekhm3, Plgrkt, Plk4, Plppr4, Plxna2, Polr2m, Polr3k, Ppfibp2, Ppp1r17, Pramel52-ps, Prickle1, Prickle2, Prkag1, Prkar1a, Prkcb, Prok2, Psg19, Ptbp3, Ptprg, Qki, Rab28,
Rab38, Rab3gap1, Rab8a, Rac1, Rad21, Rad23a, Rad23b, Ranbp17, Rbm25, Rc3h2, Rdh5, Rhebl1, Rhoa, Rimbp3, Rimklb, Rit2, Rnf146, Rngtt, Rpa1, Rragb, Rwdd1, Sanbr, Scaf11, Scai, Scrg1,
Sdk1, Selenof, Selenoi, Sertad4b, Sestd1, Sfrp4, Sh3rf1, Sirt1, Sla2, Slc1a4, Slc35a5, Slc41a1, Slc6a5, Smtnl2, Snd1, Snrpa1, Sohlh2, Son, Sp1, Sp140l2, Spin2c, Spx, Srek1, Stau1, Stn1,
Stx7, Sv2b, Syncrip, Taf4, Tanc2, Tbl1xr1, Tceal5, Tceal9, Tet3, Tex2, Tex26, Tex30, Tfap2b, Thap11, Thumpd1, Tmem202, Tmem33, Tox3, Traf3ip3, Trim44, Trmt6, Tsc1, Tubgcp3, Twist1, Uaca,
Uba7, Ube2k, Ubr5, Unc79, Upf2, Usp10, Vapb, Vbp1, Vcpkmt, Vegfa, Vegfb, Vezf1, Vps4a, Wdr11, Wdr81, Wnk4, Wnt7a, Xirp2, Xkr9, Xlr, Xrcc4, Ythdf3, Ywhab, Ywhah, Zbtb18,
Zc3hc1, Zdhhc13, Zfp148, Zfp24, Zfp280d, Zfp362, Zfp606, Zfp704, Zfpm2, Zmat3, Zyx
